Streptomyces sp. CB03234: curated Gene Ontology annotations
Source: UniProt-GOA
Evidence codes: ISS sequence or structural similarity

gas vesicle (cellular component, GO:0031411)
- gvpF (Gas vesicle protein F): located in, ISS
- gvpL (Gas vesicle protein L): located in, ISS
- gvpJ (Gas vesicle protein J): located in, ISS
- gvpO (Gas vesicle protein O): located in, ISS
- gvpK (Gas vesicle protein K): located in, ISS
